acromesomelic dysplasia, Grebe type
Mus musculus, Alliance of Genome Resources disease annotations

An acromesomelic dysplasia that has material basis in homozygous or compound heterozygous mutation in the CDMP1 gene on chromosome 20q11.

Identifier: DOID:0080052
Synonyms: acromesomelic dysplasia 2A; AMD2A; AMDG; Brazilian achondrogenesis; chondrodysplasia, Grebe type; Grebe chondrodysplasia
Parent terms: is a autosomal recessive disease; is a acromesomelic dysplasia; is a Musculoskeletal Abnormalities
Evidence codes: IEA electronic annotation; TAS traceable author statement

Associated genes (1):
- Gdf5 (growth differentiation factor 5): implicated, TAS (Gdf5<Bp-5J>) | implicated via orthology, IEA based on GDF5 (Hsa)
